engulfment of apoptotic cell (GO:0043652)
Mus musculus, miEAA, GO Annotations indirect mature

microRNAs (29):
mmu-miR-223-3p mmu-miR-466l-3p mmu-miR-142a-5p mmu-miR-340-3p mmu-miR-124-3p mmu-miR-136-5p mmu-miR-669c-3p mmu-miR-425-5p mmu-miR-290a-5p mmu-miR-1967 mmu-miR-706 mmu-miR-467f mmu-miR-541-5p mmu-miR-495-3p mmu-miR-758-3p mmu-let-7b-5p mmu-miR-709 mmu-miR-7b-5p mmu-miR-466q mmu-miR-1224-5p mmu-miR-292a-5p mmu-miR-30e-5p mmu-miR-1192 mmu-let-7e-5p mmu-miR-9-5p
mmu-miR-466f-3p mmu-miR-742-3p mmu-miR-298-5p mmu-miR-1199-5p
